GO term: regulation of iron ion transport
Species: Canis lupus familiaris
Database: Gene Ontology annotations
Description: Any process that modulates the frequency, rate or extent of the directed movement of iron ions (Fe) into, out of or within a cell, or between cells, by means of some agent such as a transporter or pore.
Identifier: GO:0034756
Synonyms: regulation of Fe transport; regulation of iron transport
Parent terms: is a regulation of metal ion transport
Regulates: regulates iron ion transport
Child terms with annotated genes: negative regulation of iron ion transport (3); regulation of iron ion transmembrane transport (2)
Aspect: biological process
Evidence codes: IBA biological aspect of ancestor; IEA electronic annotation

Genes annotated directly (2):
- B2M (beta-2-microglobulin): involved in, IEA
- HFE (homeostatic iron regulator): involved in, IBA; IEA

Further genes annotated to more specific terms (2):
HAMP, ISCU
